Organism: Drosophila melanogaster
Source: FlyEnrichr library GO Biological Process GeneRIF
Set type: genes linked to the term through PubMed papers that mention both

Genes (11):
PAPLA1, Efr, Lerp, Delta, disp, N, ihog, hh, nac, Ser, dlp

Gene set: carbohydrate transmembrane transport (GO:0034219)
